Organism: Homo sapiens
Source: ScType database
Tissue: Eye

Expressed markers (29):
- CAMKV (CaM kinase like vesicle associated)
- PCP4 (Purkinje cell protein 4)
- BE996002
- FUT4 (fucosyltransferase 4)
- MIP (major intrinsic protein of lens fiber)
- EFNA5 (ephrin A5)
- VIP (vasoactive intestinal peptide)
- GJD2 (gap junction protein delta 2)
- KCNMA1 (potassium calcium-activated channel subfamily M alpha 1)
- KCNA4 (potassium voltage-gated channel subfamily A member 4)
- TFAP2A (transcription factor AP-2 alpha)
- STX1A (syntaxin 1A)
- DAB1 (DAB adaptor protein 1)
- SLC6A9 (solute carrier family 6 member 9)
- TGFB2 (transforming growth factor beta 2)
- CALB2 (calbindin 2)
- TCF4 (transcription factor 4)
- GNAS (GNAS complex locus)
- FRMPD2 (FERM and PDZ domain containing 2)
- ZEB2 (zinc finger E-box binding homeobox 2)
- GRM3 (glutamate metabotropic receptor 3)
- SEMA3D (semaphorin 3D)
- MGAT1 (alpha-1,3-mannosyl-glycoprotein 2-beta-N-acetylglucosaminyltransferase)
- PVALB (parvalbumin)
- PROX1 (prospero homeobox 1)
- PAX6 (paired box 6)
- TJP2 (tight junction protein 2)
- THY1 (Thy-1 cell surface antigen)
- POU6F2 (POU class 6 homeobox 2)

Cell type: Glycinergic amacrine cells, Eye
